regulation of lysosomal lumen pH
Homo sapiens, Harmonizome dataset GO Biological Process Annotations 2023

Any process that modulates the pH of the lysosomal lumen, measured by the concentration of the hydrogen ion. (Gene Ontology, GO_0035751)

Link: http://amigo.geneontology.org/amigo/term/GO_0035751
Set type: biological process
Association: gene-biological process associations from curated gene annotations
Measurement: association by literature curation

Genes (26):
ATP6AP1 ATP6AP2 ATP6V0A1 ATP6V0B ATP6V0C ATP6V1A ATP6V1D ATP6V1F ATP6V1H CLN3 CLN5 CLN6 GRN LRRK2 OCA2 PPT1 RNASEK SLC45A2 TASL TCIRG1 TMEM165 TMEM175 TMEM9 VMA12 VMA22
VPS33A
